# PMC10326020-41467 2023 39729 MOESM17 ESM.xlsx-BMP2 down-TP53I11

Organism: Homo sapiens
Source: Enrichr library Rummagene signatures
Set type: gene sets mined from supplementary tables of open-access papers
Resource: https://rummagene.com/

Labelled down (263):
ABR, ACKR3, ADAM19, ADAMTS1, ADAMTS15, AFAP1L1, AFAP1L2, ALOX5AP, ANO4, ANXA6, ANXA8, ANXA8L1, ARF4, ARHGEF18, ARHGEF40, ARID5A, ATOSB, ATP6V0A4, ATP8A2, ATP8B2, BMERB1, BPGM, CALU, CAP2, CAVIN1,
CCDC9B, CCNJL, CD70, CDH2, CDKN2D, CEACAM1, CEACAM5, CEACAM6, CEACAM7, CERCAM, CHRNB1, CHST11, CHST15, CLIC3, CLU, CMTM3, CNN3, CNTNAP1, COL27A1, COL8A1, CORO2B, CORO6, CPNE2, CREB3, CREB3L2,
CST6, CYTH1, DBNDD2, DGKI, DHRS2, DNAJB5, DOCK10, DUSP8, EDN1, EPHB2, EPPK1, FADS3, FAM114A1, FAM167A, FAM241B, FAXDC2, FBLIM1, FBLN5, FBN1, FBXO2, FGD6, FGF1, FGF2, FHOD3, FMNL1,
FNDC3B, FNDC4, FOLR2, FOLR3, FXYD5, GALNT10, GALNT6, GAS6, GDPD5, GFPT2, GJA5, GPR161, GSN, HBEGF, HERPUD1, HSD11B1, HYI, IER3, IFNLR1, IL23A, IL6, ILK, INAVA, ITGA1, ITGAV,
ITGB2, ITGB3, ITGB6, IVNS1ABP, JAG1, KDELR3, KIF3C, KLF6, KLHL25, KRT8, L1CAM, LARP6, LBH, LCAT, LCP1, LIF, LMCD1, LPAR5, LTBP2, MAGED1, MAGED2, MANF, MAP1B, MARCKSL1, MATN3,
MCAM, MELTF, MFAP5, MICAL1, MISP, MMP14, MMP19, MMP2, MMP9, MOB3B, MRC2, MSRB3, MYD88, MYH15, MYH9, MYL7, MYL9, MYO7B, NAGK, NCF2, NEDD9, NEURL1B, NKX3-1, NLRP3, NTN4,
NUAK1, NUAK2, OCIAD2, ODAPH, ORAI2, P2RX4, P4HA3, PALLD, PAPSS2, PCDH1, PDGFA, PDGFB, PDGFC, PDPN, PDZK1, PDZK1P1, PEAR1, PGM2L1, PGM3, PHLDB1, PIK3CD, PLAU, PLAUR, PLCB4, PLCH2,
PLEKHO1, PLOD2, PLXDC2, PODXL, POGLUT3, PPBP, PPP2R2B, PPP2R5B, PRICKLE2, PRR5L, PRSS23, PSG1, PSG3, PSG4, PSG6, PSG7, PSG8, PSG9, PTGS2, PTPRF, PTPRK, PXDN, RAB43, RAET1E, RAET1G,
RAET1L, RELB, RFTN1, RHBDF1, ROBO4, RRBP1, RTN2, SCARA3, SEC24D, SEMA3C, SEMA4C, SEMA7A, SEPTIN5, SIRPA, SLAMF9, SLC12A4, SLC16A13, SLC35F3, SLC41A2, SLC44A2, SLC46A3, SLCO2A1, SP140, SP140L, SPARC,
SPOCD1, SPOCK1, SPRED3, STARD10, SUSD4, SYNPO, TAGLN, TCP11L1, TENM4, TGFB1I1, TGFB2, TGFBR1, TGM2, TM4SF19, TMC6, TMCC2, TMED7, TMED7-TICAM2, TMEM132A, TMEM40, TMEM54, TMEM92, TMSB4X, TNC, TNFAIP1,
TP53INP2, TRIO, TSPAN5, TUBB2B, TUFT1, ULBP1, ULBP2, ULBP3, VIM, WNT3, WNT5A, WNT7A, ZFP57

Study: PMC10326020
